# increased synaptic depression

Organism: Mus musculus
Source: Mouse Genome Informatics, Mammalian Phenotype annotations of single-gene genotypes

increase in the duration of the reduction of effectiveness of synaptic connections between neurons and target after repetitive stimulation

Genes whose perturbation gives this phenotype (13):
- Syn2 (synapsin II): Syn2<tm1Sud>/Syn2<tm1Sud> PMID:7777057
- Elfn1 (leucine rich repeat and fibronectin type III, extracellular 1): Elfn1<tm1.1Jaru>/Elfn1<tm1.1Jaru> PMID:25047565
- Syn1 (synapsin I): Syn1<tm1Pggd>/Syn1<tm1Pggd> PMID:7568108
- Rab3a (RAB3A, member RAS oncogene family): Rab3a<tm1Sud>/Rab3a<tm1Sud> PMID:7911226
- Synj1 (synaptojanin 1): Synj1<tm1Pdc>/Synj1<tm1Pdc> PMID:10535736
- Uchl1 (ubiquitin carboxy-terminal hydrolase L1): Uchl1<tm1Dgen>/Uchl1<tm1Dgen> PMID:20080621
- Syt1 (synaptotagmin I): Syt1<tm5Sud>/Syt1<tm5Sud> PMID:12351718
- Fgf22 (fibroblast growth factor 22): Fgf22<tm1Dgen>/Fgf22<tm1Dgen> PMID:20505669
- Syn3 (synapsin III): Syn3<tm1Pggd>/Syn3<tm1Pggd> PMID:12040043
- Usp14 (ubiquitin specific peptidase 14): Usp14<ax-J>/Usp14<ax-J> PMID:18771733
- Kcnma1 (potassium large conductance calcium-activated channel, subfamily M, alpha member 1): Kcnma1<tm1Ruth>/Kcnma1<tm1Ruth> PMID:15194823
- Pclo (piccolo (presynaptic cytomatrix protein)): Pclo<tm3.2Sud>/Pclo<tm3.2Sud> PMID:20332206; Pclo<tm1.1Mver>/Pclo<tm1.1Mver> PMID:26045179
- Pip5k1c (phosphatidylinositol-4-phosphate 5-kinase, type 1 gamma): Pip5k1c<tm1Pdc>/Pip5k1c<tm1Pdc> PMID:15386003

Identifier: MP:0002916
Parent terms: is a abnormal synaptic depression
